Organism: Mus musculus
Source: Gene Ontology annotations
Aspect: molecular function
Evidence codes: IBA biological aspect of ancestor; IEA electronic annotation; IMP mutant phenotype; ISO sequence orthology

Genes annotated directly (1):
- Cox10: enables, IMP PMID:16782876; IEA; IBA; ISO PMID:8078902

GO term: protoheme IX farnesyltransferase activity
Catalysis of the reaction: protoheme IX + (2E,6E)-farnesyl diphosphate + H2O = heme O + diphosphate.
Identifier: GO:0008495
Synonyms: haem O synthase activity; heme A:farnesyltransferase activity; heme O synthase activity; protohaem IX farnesyltransferase activity
Parent terms: is a prenyltransferase activity
